Organism: Homo sapiens
Source: Enrichr library Enrichr Users Contributed Lists 2020
Set type: gene lists contributed by users
Resource: https://maayanlab.cloud/Enrichr

Genes (1354):
CD5L, BSG, LAMA2, ANXA5, TRIP10, RPL18, HPR, ESYT1, CKMT2, ANXA8L1, RPL22, SLMAP, CPOX, IMMT, COL18A1, SNW1, DNAJA4, NEXN, NACA, PHPT1, GCSH, ITGA5, PEBP1, DDI2, COMP,
ECH1, CILP2, SUCLG1, ITGA3, INMT, CSRP2, CAMK2G, EIF5AL1, TXNDC5, RTRAF, SCO1, ACYP1, UQCC2, PC, SORBS2, MRPL12, PITRM1, D2HGDH, HSP90B1, DBT, ACADVL, VPS37C, FETUB, PTGR2, DAG1,
ABLIM1, FERMT2, MESD, KRT16, ALDH9A1, PRDX1, EIF2A, APIP, PCBP1, CA3, APOBEC2, LPL, DNM3, LDHA, HSP90AB3P, RPS16, RACK1, FN1, PARK7, QDPR, CENPV, TPI1, IDH1, EPN2, ARHGDIA,
ABCF1, OXCT1, DYNLRB1, MACF1, LMOD2, LAMC1, PPP1R1B, PPIB, NDUFA12, MMP2, YAP1, FHL1, ALDH5A1, BOLA3, SLC25A12, SNCG, GNAI2, KPNB1, PEA15, GLRX3, PRDX2, GPX3, NADK2, ALDH1L1, IGBP1,
HPRT1, CHTOP, PAFAH1B2, MSN, LUM, GNB2, APEH, RPS27A, COPB2, USP5, SUCLG2, ACAT1, TIMP3, PSMB1, RBM14-RBM4, TPT1, AEBP1, RALA, SVIL, RAB11B, SAFB, BLVRA, MYOT, VCAM1, CBX3,
CCT7, MAOA, MB, ME1, MYH14, STARD10, CNN1, LGALS9C, ECHDC3, PLAC9, GDI2, COQ6, TF, VASP, BASP1, HK2, CORO1C, NUDT4, ATP5F1C, SRSF2, LRP1, CTSB, SPTB, MYO1C, PKM,
COL4A2, TUBB3, MCEE, MYH9, CAMK2D, PARP1, SPP1, RPS5, MAT2A, DDX3X, RRBP1, LDB3, HMGB3, PCNP, TUFM, TUBB2A, ISCA2, GAS6, ALB, C4B, PTX3, UPF1, COQ8A, CA2, PGM1,
ORM2, ANXA8, TAGLN, ARPC2, HNRNPF, HNRNPU, ARFGAP3, CNDP2, COL6A5, P4HA2, NME1, GCOM1, RCN3, PPA1, RANBP1, ANP32E, BGN, RCN2, C4A, KYAT1, PYGL, STUB1, ACTR1B, FHL2, AS3MT,
PSMC4, ERP29, NDUFA2, CNN3, IVD, CLIP1, IGFBP7, UBE2N, VAPB, GSTM1, SRSF3, ELOC, HSPA1B, GMPPA, NDUFB3, LTA4H, PICALM, PSME2, MSRB3, HIP1, MYO18A, CD34, RAP1B, ACAN, TUBA1A,
CPQ, CTSC, HSPA8, SSR1, HSPA1L, EIF3A, SFXN3, SORD, NUCB2, G3BP1, PAM16, PRRC1, DYNLL2, ME3, AGFG1, RBM14, CFH, GPD1, MSI2, MYL6, COL11A1, ELN, TNNI3, GSTM2, GPNMB,
VCAN, DHRS4L2, POLR2M, CSRP1, RAB10, ABAT, EEF2, NUCLEOLIN, SGCB, MYH11, PGAM1, PALM, COL12A1, BPHL, COQ9, TIMM9, HADH, ANK3, NFS1, TMPO, SYNM, ALAD, AK3, SH3BGRL, ANXA7,
HADHA, UAP1, TLN2, GLRX, RALB, ELOB, RPL29, FASN, ACTA1, YWHAG, ACOT13, RANBP3, CHMP4BP1, MAPRE2, ACADM, ERO1A, KRT79, EIF4A3, PSMC3, KRT7, RHOA, HSPA12A, THOP1, CBX1, MNDA,
PITPNA, HSD17B8, NDUFS5, SPEG, ARF1, SPTBN1, GYG1, SERPINB6, TRAP1, SNX1, RBM3, COX7A2L, CALR, GMPPB, CFB, ENAH, COL16A1, LAMP2, STXBP1, COL4A3, MVP, TRIM72, SART1, HK1, PLXNB2,
TAGLN2, LAMA5, TRIM28, EPHX2, STRN3, CTSZ, DUSP3, SERPINC1, EWSR1, LIPE, PSMB5, RCN1, PRPS1, POR, ASPH, UQCRFS1P1, PGAM4, DTNA, LGALS3, TOMM22, MTFR1L, RAB11A, MFAP4, MRPL11, PYGB,
COL15A1, RBMX, MAP2K1, NME2P1, CPNE3, GALM, THBS1, ARCN1, DNM1, RPS28, NEFM, TKT, TRIM63, EIF5B, RPLP1, FABP5P3, EIF3G, TUBA4A, ANXA11, RAC1, AP2M1, PSPC1, ITIH1, RPL8, COPG1,
CHMP4B, C4BPA, LOXL1, ANP32CP, CP, NOP56, LTBP2, AKR1A1, ANPEP, NDRG1, HPX, XIRP1, PRDX6, SORBS1, ACTR1A, GSN, C4B_2, DDX17, CHCHD2, TIMM29, BAG3, SNTB2, PDLIM3, RGS10, HNRNPH2,
MYL9, CLIC1, HSPA1A, RPS12, FMO2, WDR1, UQCRH, RPL21, UBE2L5, LPP, SYNPO, ANGPTL2, LAMB1, ACP1, HSPG2, NUMA1, GDI1, GSTM5, FYCO1, GLO1, SNRPD3, HSPE1, DYNC1I2, ACE, NDUFA6,
GANAB, RBM39, FAHD1, DHRS4L1, VWA5A, MYL12A, PFN1, UQCRFS1, HCLS1, ACSS1, MTHFD1, RPN1, AAK1, MAP1A, PGAM2, FBLN2, LMOD1, HSPA4, CAT, BDH1, PHB2, SMTN, TMED9, ERLIN2, MYBPHL,
TGFBI, PACSIN3, RAB5C, GTF2I, SAA1, NDUFS1, EHBP1L1, GNB1, MASP2, MYL1, GRHPR, MTFP1, F13A1, PCOLCE, METAP2, DCTN1, SCRN2, CHCHD3, USP14, ECHS1, NAP1L1, RPS26P11, HSPB2, ITIH3, PPA2,
SERPINE2, LTBP4, FGG, CBR3, TPD52L2, DYNLL1, SEC13, ACADS, NDUFS6, CTSS, KRT10, TALDO1, VPS26A, GLIPR2, FAM162A, IDH3A, CTSL, COQ5, LONP1, PDP1, CLTA, SPON1, PTGR1, BLVRB, CCT4,
DNAJA3, ANGPTL7, PDLIM5, PDHX, CACNA2D1, ACTBL2, CMAS, HMGA1, RPS23, PRKCSH, CAPNS1, SDHB, NDUFS4, FBL, TFAM, LETMD1, HP1BP3, APPL1, SNCA, RALY, PRKAR2A, CORO1A, RNH1, CLTC, RPL10A,
MYBPC3, CTNNA1, OBSCN, ACAD10, SYN2, RUVBL1, ANXA4, HRG, CTSD, EEF1G, TUBA8, NAXD, ADAMTSL4, HADHB, TXN, MBP, SAA2, HSDL2, TPM2, PSMC1, S100A11, GSR, MANF, PPFIBP1, RNPS1,
PSMA1, ANXA6, NDUFS3, PEX19, ACTA2, EEF1A1P5, FUS, ACTN4, S100A10, ARPC3, ACLY, RPLP0, PSMD14, SPTA1, ACOT7, C5, MAP4, ITGA8, PAK2, PARVA, AP3B1, LAMB2, RPS27, HNRNPUL2, AUH,
ACAA2, EPB41, GRB2, AHSA1, NEFH, SNX4, PDIA6, IMPA1, RNASE4, SAE1, TTR, APOE, PYGM, VWA1, ALDH4A1, GOT1, UAP1L1, MFAP2, UBE2NL, PPP1R14A, MYPN, ECI2, PSMA2, RPL38, BPNT1,
ECHDC2, RPL7, OAT, CBR4, NME2, FMOD, PSMD7, HMGB1, NDUFS2, SAA4, WASF2, CAVIN4, LDHB, KCTD12, SFPQ, PSAP, LMCD1, RPL37AP8, NEBL, SNU13, LIMCH1, MFAP5, LGALS9, DLAT, MTAP,
IGBP1C, CAP1, TXNL1, TMOD1, EGFR, TIMM44, RPS15A, HSP90B2P, INPP1, APOC3, ITGB1, PYCR3, COX4I1, LIMS1, LAMA4, APP, MYLK, GSPT1, PPIF, HOOK3, PPP1R12A, ASPN, RAP1BL, RPL37A, PPIC,
DDX5, LGALS3BP, HIBADH, MRPS9, MYLK3, LYPLA1, ALDH1L2, PAPLN, DHRS4, BANF1, RMDN1, BCAM, SEPHS1, ECM1, PSMA4, MYH10, HDGFL3, COL14A1, LASP1, MYL12B, TNS2, ENO3, PRPH, UGDH, P4HB,
NUDC, MYZAP, HNRNPD, PPIA, MIF, COL1A1, RPLP0P6, RPL9, MECP2, ROCK2, B2M, RRAS, ESD, TUBB4B, SUGT1, PRELP, SNX18, FGA, MACROD1, HTRA2, ECI1, PPM1A, MPST, PSMB3, CTTN,
ARPC5L, NANS, CSTB, TUBA1C, IDH3G, UQCRQ, PPP1R12B, LUC7L2, CMC1, AHCY, ADPRHL1, KRT19, HSP90AA1, RAB5A, CLIC4, KRT1, ACTB, SYNPO2L, LTBP1, C9, TGFB1I1, PDCD6, LTF, IGHG3, EIF2S2,
RCSD1, STRAP, MYL3, FGL2, THRAP3, MDP1, RBP1, EVL, ABHD14B, CSPG4, EFEMP1, ANXA2, LSP1, ADH5, PCMT1, MATR3, EPB41L2, SYNPO2, COPA, TUBB2B, PLG, NUCB1, C3, PDLIM1, LRRFIP1,
DPEP1, PABPC3, VTN, CCT6A, ATP6V1A, UQCRHL, EEF1A2, TWF2, VCP, PABPC1, EPN1, NTN1, CHCHD2P9, FHL3, APOH, CLPX, ETFA, THSD4, EEF1A1, RPS11, HNRNPA3, ACO2, MIMS1, RRAS2, ATP5F1B,
HMGB2, HNRNPA0, EIF3H, ITGA2B, CPA3, CYGB, IGKC, UQCRC2, CPSF6, SNTA1, SRI, DHRS11, PPP2CA, AKR7L, PERM1, DSTN, COL11A2, KRT2, CAND1, PGK1, COPS4, GLOD4, CBR1, EMILIN1, RBBP4,
NPNT, ITGA7, TNNC1, PRDX4, KRT5, CRK, HSPB1, ADK, MECR, COTL1, PHLDB1, NDUFV3, ATOX1, DEK, PA2G4, CCT3, RPS8, SETSIP, UQCRC1, CCT2, NIT2, CLEC11A, CHMP5, SOD2, RPL30,
HMGN5, PLCD1, MYOF, IGHG2, HIBCH, SYNC, CARHSP1, PSMB8, EHD1, NPM1, NDUFAF3, DSG2, DDOST, RDX, CKB, ADIPOQ, SERPINF2, HSP90AA4P, MGP, CSDE1, ALDH6A1, SRPX2, GALK1, IGHG1, GSTP1,
RANBP2, PSMA3, SUCLA2, TUBB4A, ITIH4, TPR, HP, RPL7A, MYL7, DMD, LAP3, PSME1, FKBP4, TIMM8B, DNAJB11, GLUD1, MYOZ2, C1QC, SERPINF1, PRG4, COL5A2, ARPC1B, PPT1, ETF1, RPN2,
CPT1B, DPT, SEC31A, SNX5, NES, SYNCRIP, DBI, NME1-NME2, RAB5B, PDIA3, RAB3D, VWF, PNP, NDUFB11, SERPINH1, MFGE8, TNC, SKP1, FH, YWHAH, RPLP2, SERPIND1, SF3B6, NIT1, YWHAE,
HSPD1, IQGAP1, FILIP1L, IGHM, DPYSL3, HSPH1, OGN, RPS3A, ACO1, SGTA, ACBD3, ART3, FBN1, FARSB, PDHB, CAPG, EIF3I, NDUFB10, PECAM1, PDIA4, G3BP2, P4HA1, PCCA, FAM114A1, MAP7D2,
OTUB1, NDUFA9, HNRNPL, TUBB1, NDUFB4, YWHAZ, NDUFV1, EIF3B, KRT8, CORO1B, ACTN2, DPP3, AMBP, ACOT1, PAWR, HSPA2, FGF2, CAPN2, MARCKS, FKBP3, C1QBP, LOX, NAXE, CMYA5, KRT77,
SUOX, TPP1, HSPA5, FLNC, RPL13, COL6A1, ACADSB, XDH, EML2, CTSV, SRSF1, UCHL3, DLD, RAB1A, PCBP2, COL5A1, RBP4, ELAVL1, NDUFB8, CFD, RPS9, PTPN11, AP2B1, GSTZ1, NAMPT,
MUSTN1, CAV1, EIF3D, NDUFB5, EFEMP2, GPI, TPD52, PDLIM7, RPS26, CTNND1, DDTL, TIMM23B, AGRN, SRSF7, APOO, HYOU1, VCL, CPT2, DTD1, DSP, CFL2, UBE2V2, APOA1, ATP5F1D, LGALS9B,
FGB, PSMD1, CFL1, MYL4, AK1, GRPEL1, HINT2, SAMM50, EEA1, CTNNB1, UBA5, CAVIN1, NMT1, FBLIM1, SRL, MRC1, TUBB6, GAPDH, PDPR, AP1B1, FARSA, HEXB, PSMC6, MAPRE1, SERPING1,
HNRNPUL1, RAP1A, HSPA4L, NPEPPS, GPX1, COX7A2, COX6B1, LGMN, CASQ2, TXNRD1, NPPA, DDX39B, ATP5F1A, NRAP, SUB1, ZYX, COX7A2P2, DDX1, IKBIP, ACTN1, LIMS2, RPS18, ACTR2, OXSM, PLIN3,
TPT1P8, PSMA6, GLUD2, COL6A2, VWA8, RPL3, FSCN1, VAT1, PTPN6, FERMT3, SND1, HAPLN1, GDA, TPP2, ACOT2, ADD3, CKM, CSRP3, MYL2, ATP6V1B2, DBNL, S100A13, TXNDC17, NDRG2, PGM5,
OXNAD1, FABP4, PGP, PACSIN2, MDH1, ATIC, BCAT2, RPL11, HDAC1, CAMK2B, AKR1B1, ITGAV, HNRNPAB, RAB14, OPA1, MMRN1, MCCC2, CHAD, ASRGL1, UCHL1, ARPC4, COX7A1, ACTN3, CMPK1, FLII,
UFM1, PRPF19, ANP32A, ACTR3, CTBP1, AHSG, PSMC2, RBBP7, TST, MAP1B, HTRA1, EIF2S1, AP2A2, EPS15, EIF4A1, DNPEP, NDUFA13, TXLNB, TPM1, MCCC1, HSP90AB1, C8B, KLKB1, IMPDH2, GART,
HINT1, SCIN, PLIN2, PLS3, PDHA1, FBLN1, OGDH, RAB7A, AKR7A2, PLEKHO2, LGALS1, COX6C, BCKDHA, CNN2, SMARCC2, SRM, APOA4, SHMT2, EHD4, PAFAH1B1, PLEC, AIFM1, GSTO1, SH3BGR, TJP1,
GNAO1, SORBS3, GOT2, COL6A6, AKR7A3, PZP, NDUFA11, YWHAB, RAN, GPD1L, FABP3, PRDX3, MCAT, ANXA3, CRYZ, CLIC5, HNRNPH1, PDXDC2P, HMGCL, SELENBP1, RPL15, DNAJA2, PSMB4, SNTB1, GRN,
MPI, BIN1, DDT, SLC25A3, PGD, NAPA, DPYSL2, MLIP, POSTN, ALDOA, EIF5A, SET, TPM3, EZR, EIF1AX, FTH1, EPB41L3, YBX3, SNRPB, ILK, ERH, UBA1, GGCT, FIP1L1, TINAGL1,
EFHD2, COL4A1, CANX, CA1, PSMD11, OSBP, ANXA1, LIMD1, PTBP1, PALMD, BUB3, CMA1, PDCD6IP, COQ3, F2, DAB2, HSD17B4, LRRFIP2, NDUFA8, KLC1, CTSA, VIM, TPM4, UGP2, KANK2,
RSU1, FABP5, MGA, TMSB4X, SPTAN1, TIMM10, TOLLIP, TIMM23, PDXDC1, HAGH, MAOB, MRPL14, CYCS, FBLN5, CFI, CAVIN2, ATP6V1E1, YWHAQ, DYNC1LI1, DNM2, THBS4, ENO1, EIF4A2, FAM120A, VPS29,
CLEC3B, AP2A1, DCN, CYB5A, HMGN1, ORM1, C1QA, PLRG1, ACSF2, NUTF2, PDK4, RPS6, PXDN, NQO1, L2HGDH, DDX6, RPL5, TWF1, GC, TIMM13, SOD3, SIRT5, NDUFB6, NEDD8, NAGA,
AFM, FXR1, DCTN2, ITIH2, HNRNPK, ACACA, EPDR1, MAPT, DBN1, C1QB, VDAC2, GOLGA2, UBE2L3, C8A, HDLBP, NECAP2, TGM2, MYOM1, NIPSNAP2, FLNA, KNG1, RPS27L, ARHGDIB, EIF1AY, EPS15L1,
USO1, ACOX1, RPL13A, COPE, RAB11FIP5, PPP1R7, NONO, MDH2, CRAT, TLN1, APOOL, PPL, RUVBL2, ACYP2, LXN, NSF, LMNB2, CKAP4, IGHG4, VDAC3, MAPK3, APOB, LCP1, PRDX5, TNNT2,
RTCB, SNX2, ANXA2P2, PYHIN1, DDB1, OCIAD1, DES, ATP1B1, CAVIN3, ACOT9, NNT, NENF, EFHD1, HSPA9, BTF3L4, ETFB, SAMHD1, ARPC5, SQOR, CDC37, PSMA5, AKAP12, TMOD3, COL1A2, S100A1,
DECR1, CHMP2A, PDXK, LMNA

Set: vascular proteins expression
